GOBP_LENS_FIBER_CELL_DIFFERENTIATION
Homo sapiens, MSigDB 2026.2.Hs, GO biological process

lens fiber cell differentiation

Exact source: GO:0070306

Members (27):
- WNT7B (Wnt family member 7B)
- EFNA5 (ephrin A5)
- SPRED3 (sprouty related EVH1 domain containing 3)
- PROX2 (prospero homeobox 2)
- EPHA2 (EPH receptor A2)
- FGF2 (fibroblast growth factor 2)
- CRYGD (crystallin gamma D)
- WNT5B (Wnt family member 5B)
- NF2 (NF2, moesin-ezrin-radixin like (MERLIN) tumor suppressor)
- PLAAT3 (phospholipase A and acyltransferase 3)
- WNT7A (Wnt family member 7A)
- SPRED2 (sprouty related EVH1 domain containing 2)
- SPRED1 (sprouty related EVH1 domain containing 1)
- MAF (MAF bZIP transcription factor)
- KDM5B (lysine demethylase 5B)
- TMOD1 (tropomodulin 1)
- PLAAT1 (phospholipase A and acyltransferase 1)
- TDRD7 (tudor domain containing 7)
- ATF4 (activating transcription factor 4)
- SIX3 (SIX homeobox 3)
- SPRY1 (sprouty RTK signaling antagonist 1)
- FOXE3 (forkhead box E3)
- ABI2 (abl interactor 2)
- SPRY2 (sprouty RTK signaling antagonist 2)
- BFSP1 (beaded filament structural protein 1)
- HSF4 (heat shock transcription factor 4)
- PROX1 (prospero homeobox 1)
